Organism: Homo sapiens
Source: miEAA, NPInter precursor

microRNAs (2):
- hsa-mir-411
- hsa-mir-6838

microRNA set: RPL19
